# response to heat

Organism: Schizosaccharomyces pombe
Source: Gene Ontology annotations
Aspect: biological process
Evidence codes: IBA biological aspect of ancestor; IEA electronic annotation

Any process that results in a change in state or activity of a cell or an organism (in terms of movement, secretion, enzyme production, gene expression, etc.) as a result of a heat stimulus, a temperature stimulus above the optimal temperature for that organism.

Genes annotated directly (4):
- pdi5 (protein disulfide isomerase): involved in, IBA
- mdj1 (DNAJ domain-containing protein Mdj1): involved in, IEA
- mas5 (DNAJ domain-containing protein Mas5): involved in, IEA
- hsp16 (heat shock protein Hsp16): involved in, IBA

Further genes annotated to more specific terms (9):
- hsf1 (DNA-binding transcription factor Hsf1)
- hsp90 (Hsp90 chaperone)
- ssa2 (heat shock protein Ssa2)
- nup120 (nucleoporin, WD repeat Nup120)
- nup60 (nucleoporin Nup60)
- SPOM_SPBC16E9.15 (uncharacterized protein)
- tps1 (alpha,alpha-trehalose-phosphate synthase (UDP-forming))
- hsp78 (protein Hsp78)
- hsp104 (heat shock protein Hsp104)

Identifier: GO:0009408
Parent terms: is a response to stress; is a response to temperature stimulus
Child terms with annotated genes: heat acclimation (2); cellular response to heat (11)
